Organism: Mus musculus
Source: MSigDB 2026.2.Mm, GO biological process

Members (278):
Aacs, Abat, Abca12, Abcc8, Abcg1, Acsl4, Acvr1c, Acvr2b, Adcy5, Adcy8, Adcyap1, Adra2a, Agt, Aldoa, Alox5, Anxa1, Arrb1, Atg7, Bad, Baiap3, Bglap2, Birc5, Blk, Bmal1, Brsk2,
C1qtnf12, C2cd2l, Cacna1c, Cacna1d, Cacna1e, Cacna2d1, Cacng4, Camk2n1, Camp, Capn10, Cartpt, Cask, Casr, Ccdc186, Cckar, Ccl5, Ccn3, Cd38, Cdk16, Cela2a, Cga, Chga, Clock, Cnr1, Cpe,
Cplx1, Cplx3, Cpt1a, Crh, Crhr2, Cyb5r4, Dgat1, Doc2b, Drd2, Dynll1, Efna5, Eipr1, Ensa, Eny2, Epha5, Fam3a, Fam3b, Fam3d, Ffar1, Fkbp1b, Foxa2, Foxo1, Fshb, Fshr, Fto,
G6pc2, Gcg, Gck, Ghrl, Ghsr, Gip, Gipr, Gja1, Glp1r, Glrx, Glud1, Glul, Gnao1, Gnas, Gnaz, Gper1, Gpld1, Gpr119, Gpr27, Gpr39, Gpr68, Gprc6a, Hadh, Hcfc1, Hdac1,
Hif1a, Hmga1, Hmgcr, Hmgn3, Hnf1a, Hnf1b, Hnf4a, Htt, Ifng, Il1b, Il1rn, Il6, Ildr2, Inhbb, Irs1, Irs2, Isl1, Jagn1, Jak2, Kcnb1, Kcnj11, Kcnj6, Kcnk16, Kcnq1, Kif5b,
Klf7, Lep, Lepr, Lrp1, Lrp5, Lrrc8a, Mafa, Map4k4, Mc4r, Mcu, Midn, Mir130a, Mir200a, Mir410, Mlxipl, Mpc2, Mrgpre, Mtnr1a, Mtnr1b, Mup1, Mup11, Mup2, Mup3, Mup4, Mup5,
Myh9, Myo5a, Myrip, Myt1, Nadk, Ncoa6, Ndufaf2, Neurod1, Nkx6-1, Nlgn2, Nmu, Nmur1, Nnat, Nos1, Nos2, Npff, Nr0b2, Nr1d1, Nr1h4, Nrxn1, Oga, Osbp, Oxct1, Park7, Pck2,
Pclo, Pde1c, Pde3b, Pde4c, Pde8b, Pdx1, Per2, Pfkfb1, Pfkfb2, Pfkl, Pfkm, Pick1, Pim3, Piwil4, Pla2g6, Ppard, Ppp3ca, Ppp3cb, Prkaca, Prkce, Prkn, Psmd9, Ptger3, Ptpmt1, Ptpn11,
Ptprn, Ptprn2, Rab11b, Rab11fip2, Rab11fip5, Rab3a, Rac1, Raf1, Rapgef4, Rbm4, Rbp4, Rest, Rfx3, Rfx6, Rims2, Rph3al, Rptor, Selenot, Serp1, Sidt2, Sirt1, Sirt3, Sirt4, Sirt6, Slc16a1,
Slc18a2, Slc25a12, Slc25a22, Slc2a2, Slc30a8, Slc8b1, Slc9b2, Smad2, Snap25, Snapin, Snord32a, Snord33, Snord34, Snord35a, Snx19, Sox4, Srebf1, Sri, Srrm3, Sstr5, Stx1a, Stx4a, Stxbp3, Stxbp4, Stxbp5l,
Sybu, Syt13, Syt4, Syt7, Syt9, Sytl4, Tardbp, Tbc1d1, Tcf7l2, Tcirg1, Tfap2b, Tgs1, Tiam1, Tm7sf3, Tnf, Trh, Trpa1, Trpm2, Trpm4, Trpm5, Tunar, Ucn3, Ucp2, Uqcc2, Uts2,
Vgf, Vsnl1, Zbed6

Gene list: GOBP_INSULIN_SECRETION
insulin secretion
Exact source: GO:0030073
